Organism: Homo sapiens
Source: Comparative Toxicogenomics Database

Marker or mechanism genes (10):
- NES (nestin): PMID 16137769
- BCHE (butyrylcholinesterase): PMID 15121994
- CYP2D6 (cytochrome P450 family 2 subfamily D member 6 (gene/pseudogene)): PMID 16835697
- FGF2 (fibroblast growth factor 2): PMID 16023256
- HBEGF (heparin binding EGF like growth factor): PMID 16023256
- OXT (oxytocin/neurophysin I prepropeptide): PMID 4988877, 6407273
- NTF3 (neurotrophin 3): PMID 16023256
- NGF (nerve growth factor): PMID 16023256
- POMC (proopiomelanocortin): PMID 4371370
- BDNF (brain derived neurotrophic factor): PMID 16023256

Disease: Epilepsy, Tonic-Clonic
Identifier: MESH:D004830
